Transcription factor: MESP1 (mesoderm posterior bHLH transcription factor 1)
Species: Homo sapiens
Database: ChEA3 tissue library, circulatory
Content: genes co-expressed with the factor in samples of this tissue

Co-expressed genes (300):
WNT10B, GLS2, GPR19, NRN1L, NOXO1, BAAT, RP11-178C3.1, ZMYND15, ZNF232, ZAR1L, GFI1, GPR55, BARX1, MRPL40P1, FOXH1, CNBD2, CPA3, ZNF174, RPL31P9, AC092651.1, RP11-834C11.12, LAG3, SETP7, WASHC2FP, EMX1,
RP11-790I12.6, LAIR2, RP11-589N15.1, MTCO2P33, GARIN4, EFCAB14P1, MYBPC2, TRAJ4, PTP4A1P5, RP11-618I10.3, RP11-791G16.5, SULT6B1, RP11-63A23.2, RPSAP73, CTD-2006C1.13, TMPOP1, NUDT16L1, RP11-704M14.2, RP11-622A1.1, RP11-164O23.5, CTD-2200P10.3, H2BC2P, RPL30P11, TMPRSS11CP, TRAV5,
C1DP4, NDUFB9P1, TMEM114, SMIM11P1, GPATCH11P1, RP3-477M7.5, RP11-158I9.1, TPSD1, GOLGA8F, FCGR1CP, RPL31P12, RP6-22P16.1, CYCSP1, AGGF1P6, CHMP4BP1, SSX5, OR10AA1P, HIGD1AP3, RPL37P10, RP11-141C7.5, CYCSP43, DPPA5P1, GS1-115M3.4, CTD-2057J6.2, EIF4E2P2,
SUGT1P2, RPL17P11, CYCSP44, C1GALT1P1, RP11-190C22.1, FRMD8P1, RP11-829H16.1, FOXE1, SH3GL3, AC004920.2, TRBJ2-1, CTD-2647E9.1, RPS29P12, HIGD1AP14, RP11-331H13.1, RP11-402P6.6, RP11-366M4.15, CTD-2353N24.1, LYSMD2, MRPS18CP4, RPL39P33, RP11-561N12.2, RP11-14K2.1, CTD-2309H9.4, HMGN2P34,
FAM238A, AC074338.4, RP11-366M4.17, GOLGA8G, KLF3P1, RP11-277P12.6, CLP1, NICOL1, XTBD1P2, HMGB3P18, RPL37P2, C19orf38, KLF2P1, FADS2B, RPL39P28, EIF3KP3, HMGN2P9, CTC-470C15.1, RPL21P24, RP11-156G14.6, NDUFS5P3, HMGN2P24, TMPRSS11A, RP11-420K14.1, CYCSP30,
RASL10A, NEURL1, HIGD1AP12, CYB5AP4, RPL13AP, RPS19P1, ITIH4, RP11-446P9.1, AC009362.2, RP11-102M11.1, CCL8, AOC1, AURKAP1, ZNF735, OR2T11, SDR42E2, LGALS7B, AGGF1P9, AC007325.1, RP11-195F19.5, RP4-799P18.5, CICP12, AC068044.1, CTC-398G3.1, RPL37P1,
RP11-1217F2.1, SLC18A2, RP11-68I18.2, HCG4P11, SMIM35, RPS19P3, CRLF2, NDUFB4P12, RP11-410C4.1, RPS15AP1, OR4F13P, RP13-444K19.1, AL132640.1, TRAJ32, RP13-198D9.4, RPS15AP18, RPL21P122, FCF1P7, CTD-2509G16.1, AF241726.2, MTCO3P8, NCF1B, VSIG1, AC025750.5, CST5,
RP11-699A7.1, SKAP1, RP11-96L14.7, CYCSP28, CLPS, CTD-2299I21.1, PCDHB15, RPS26P43, RP11-268I9.4, RP5-1174J21.1, RPL31P7, SNRPEP5, C1DP3, HMGB1P19, EIF1P6, RP5-1118D24.2, RPL18AP15, TCHH, UBE2V1P3, RP1-273G13.2, ATRIP, POLR3GP1, EIF1P1, H3P36, FBXO16,
BIK, HOXC10, CH17-385C13.2, SLC39A5, DIRC3, RP5-882O7.1, ASGR2, FUT3, AC007389.2, RP11-973N13.5, RP11-820K3.3, RPS27P20, RP11-78H18.2, RP11-1094M14.7, CTD-3066C23.1, RP4-814D15.2, ARL6IP1P2, MED28P4, ILDR1, IFITM8P, WNT10A, RP11-174N3.4, AC006042.8, CMTM8, CLUL1,
RP11-214O14.1, GZMA, RPL23AP38, FFAR1, MRPS26, CYCSP20, BP-2168N6.3, FTH1P22, C1DP2, PCDHB10, CEACAM4, NT5M, TRAJ50, CYP21A2, ATP5PDP2, ZNF679, RP11-480N24.4, AC108059.2, RPS17P14, RNF43, FAM178B, TERB1, RP11-457M11.6, RPL23AP16, MED31,
RP5-828K20.1, RPS15AP9, RP5-862P8.2, RPL31P28, EIF4A1P12, RP11-388B24.4, ADPRH, RP11-158D2.1, FAM133CP, GPR42, RP5-875O13.6, RPS20P1, TTLL10, RP11-443I9.1, PAEP, RPL35P6, HMGN2P3, CCDC28A-AS1, AC139085.2, NDUFB9P2, TRGV4, ZNF17, SRRM1P3, ZNF569, TEKT3,
RP11-15P13.1, RFESD, RP11-3K24.2, NIFKP1, CLDN16, RP11-640N20.9, SYTL3, AC098831.4, RP11-76H14.2, TMSB4XP2, AC007906.1, AL355480.4, RP5-1009N12.1, AC005229.5, IL2, TOP3BP1, RP11-810O3.2, AL049794.1, CCDC157, LAMTOR3P2, FAT2, HMGN2P30, RPL23AP19, RP11-10F11.4, HMGN2P10
